Organism: Homo sapiens
Source: miEAA, MNDR precursor

microRNAs (549):
hsa-mir-646, hsa-mir-627, hsa-mir-516a-1, hsa-mir-105-1, hsa-mir-346, hsa-mir-181d, hsa-mir-146b, hsa-mir-512-2, hsa-mir-511, hsa-let-7a-3, hsa-mir-517c, hsa-mir-181c, hsa-mir-621, hsa-mir-1297, hsa-mir-147a, hsa-mir-214, hsa-mir-509-1, hsa-mir-1-2, hsa-mir-372, hsa-mir-378h, hsa-mir-425, hsa-mir-550a-2, hsa-mir-103b-2, hsa-mir-106a, hsa-mir-769,
hsa-mir-20b, hsa-mir-9-2, hsa-mir-197, hsa-mir-1302-7, hsa-mir-298, hsa-mir-569, hsa-mir-494, hsa-mir-593, hsa-mir-30c-1, hsa-mir-557, hsa-mir-515-1, hsa-mir-147b, hsa-mir-600, hsa-mir-138-2, hsa-mir-484, hsa-mir-495, hsa-mir-518f, hsa-mir-1302-1, hsa-mir-548b, hsa-mir-126, hsa-mir-489, hsa-mir-378i, hsa-mir-451a, hsa-mir-652, hsa-mir-935,
hsa-mir-208a, hsa-mir-520c, hsa-mir-519a-1, hsa-mir-218-1, hsa-mir-654, hsa-mir-521-2, hsa-mir-378e, hsa-mir-30c-2, hsa-mir-592, hsa-mir-15a, hsa-mir-378a, hsa-mir-1285-1, hsa-mir-452, hsa-mir-663a, hsa-mir-1179, hsa-mir-196a-1, hsa-mir-542, hsa-mir-522, hsa-mir-637, hsa-mir-1229, hsa-mir-550b-1, hsa-mir-26a-2, hsa-mir-186, hsa-mir-31, hsa-mir-107,
hsa-mir-302e, hsa-mir-128-1, hsa-mir-300, hsa-mir-411, hsa-let-7b, hsa-mir-1293, hsa-mir-502, hsa-mir-1224, hsa-mir-320d-2, hsa-mir-1180, hsa-mir-548a-2, hsa-mir-203a, hsa-mir-601, hsa-mir-409, hsa-mir-1246, hsa-mir-130b, hsa-mir-215, hsa-mir-190a, hsa-mir-1299, hsa-mir-19b-1, hsa-mir-520e, hsa-mir-577, hsa-mir-514a-2, hsa-mir-515-2, hsa-mir-629,
hsa-mir-19a, hsa-mir-29a, hsa-mir-454, hsa-mir-942, hsa-mir-150, hsa-mir-520a, hsa-mir-223, hsa-mir-635, hsa-mir-296, hsa-let-7g, hsa-mir-124-2, hsa-mir-30e, hsa-mir-92a-2, hsa-mir-1285-2, hsa-mir-125a, hsa-mir-187, hsa-mir-526a-2, hsa-mir-7-2, hsa-mir-10b, hsa-mir-377, hsa-mir-335, hsa-mir-661, hsa-mir-381, hsa-mir-488, hsa-mir-320b-2,
hsa-mir-492, hsa-mir-1286, hsa-mir-1247, hsa-mir-508, hsa-let-7a-1, hsa-mir-28, hsa-mir-548d-2, hsa-mir-196a-2, hsa-mir-1302-2, hsa-mir-27a, hsa-mir-611, hsa-mir-429, hsa-mir-199a-1, hsa-mir-181a-1, hsa-mir-101-1, hsa-mir-302b, hsa-mir-345, hsa-mir-617, hsa-mir-103a-1, hsa-mir-142, hsa-mir-1296, hsa-mir-122, hsa-mir-514a-3, hsa-mir-603, hsa-mir-570,
hsa-mir-598, hsa-mir-422a, hsa-mir-365b, hsa-mir-523, hsa-mir-509-2, hsa-mir-517a, hsa-mir-21, hsa-mir-24-2, hsa-mir-378d-1, hsa-mir-1303, hsa-mir-9-1, hsa-mir-450a-1, hsa-mir-376a-2, hsa-mir-30a, hsa-mir-135a-2, hsa-mir-564, hsa-mir-487b, hsa-mir-342, hsa-mir-582, hsa-mir-659, hsa-mir-33a, hsa-mir-550a-3, hsa-mir-1227, hsa-mir-874, hsa-mir-384,
hsa-mir-181b-1, hsa-mir-148a, hsa-mir-642b, hsa-mir-382, hsa-mir-30b, hsa-mir-519a-2, hsa-mir-200b, hsa-mir-362, hsa-mir-941-3, hsa-mir-216a, hsa-mir-379, hsa-mir-1302-4, hsa-mir-500b, hsa-mir-383, hsa-mir-595, hsa-let-7c, hsa-mir-27b, hsa-mir-4257, hsa-mir-124-1, hsa-mir-320b-1, hsa-mir-632, hsa-mir-605, hsa-mir-217, hsa-mir-512-1, hsa-mir-622,
hsa-mir-432, hsa-mir-10a, hsa-let-7f-1, hsa-mir-544b, hsa-mir-20a, hsa-mir-624, hsa-mir-190b, hsa-mir-548a-3, hsa-mir-1236, hsa-mir-3148, hsa-mir-3940, hsa-mir-532, hsa-mir-153-1, hsa-mir-614, hsa-mir-134, hsa-mir-301a, hsa-mir-323b, hsa-mir-421, hsa-mir-584, hsa-mir-136, hsa-let-7f-2, hsa-mir-99a, hsa-mir-1233-2, hsa-mir-500a, hsa-mir-376a-1,
hsa-mir-520b, hsa-mir-153-2, hsa-mir-647, hsa-mir-1260a, hsa-mir-2110, hsa-mir-100, hsa-mir-302c, hsa-mir-378f, hsa-mir-200c, hsa-mir-194-2, hsa-mir-96, hsa-mir-26b, hsa-mir-323a, hsa-mir-711, hsa-mir-204, hsa-mir-222, hsa-mir-718, hsa-mir-612, hsa-mir-92b, hsa-mir-513a-1, hsa-mir-34a, hsa-mir-198, hsa-mir-155, hsa-mir-1972-1, hsa-mir-519e,
hsa-mir-181a-2, hsa-mir-144, hsa-mir-572, hsa-mir-550b-2, hsa-mir-325, hsa-mir-1827, hsa-mir-302a, hsa-mir-106b, hsa-mir-410, hsa-mir-449a, hsa-mir-1266, hsa-mir-657, hsa-let-7d, hsa-mir-526a-1, hsa-mir-1234, hsa-mir-1233-1, hsa-mir-571, hsa-mir-760, hsa-mir-363, hsa-mir-22, hsa-mir-182, hsa-mir-619, hsa-mir-1256, hsa-mir-26a-1, hsa-mir-451b,
hsa-mir-642a, hsa-let-7i, hsa-mir-668, hsa-mir-2861, hsa-mir-340, hsa-let-7e, hsa-mir-944, hsa-mir-561, hsa-mir-15b, hsa-mir-1302-6, hsa-mir-424, hsa-mir-34c, hsa-mir-376b, hsa-mir-551a, hsa-let-7a-2, hsa-mir-1183, hsa-mir-152, hsa-mir-151b, hsa-mir-501, hsa-mir-29b-2, hsa-mir-339, hsa-mir-128-2, hsa-mir-583, hsa-mir-608, hsa-mir-367,
hsa-mir-633, hsa-mir-129-1, hsa-mir-18a, hsa-mir-133b, hsa-mir-192, hsa-mir-766, hsa-mir-516b-2, hsa-mir-545, hsa-mir-103a-2, hsa-mir-487a, hsa-mir-133a-2, hsa-mir-133a-1, hsa-mir-1323, hsa-mir-548a-1, hsa-mir-24-1, hsa-mir-671, hsa-mir-16-2, hsa-mir-431, hsa-mir-933, hsa-mir-520f, hsa-mir-1207, hsa-mir-19b-2, hsa-mir-539, hsa-mir-449c, hsa-mir-433,
hsa-mir-200a, hsa-mir-506, hsa-mir-302f, hsa-mir-302d, hsa-mir-655, hsa-mir-660, hsa-mir-369, hsa-mir-185, hsa-mir-4306, hsa-mir-208b, hsa-mir-25, hsa-mir-744, hsa-mir-1228, hsa-mir-486-1, hsa-mir-33b, hsa-mir-1245a, hsa-mir-610, hsa-mir-193a, hsa-mir-191, hsa-mir-29b-1, hsa-mir-504, hsa-mir-630, hsa-mir-30d, hsa-mir-1305, hsa-mir-450b,
hsa-mir-664a, hsa-mir-216b, hsa-mir-1275, hsa-mir-193b, hsa-mir-297, hsa-mir-1302-3, hsa-mir-361, hsa-mir-519d, hsa-mir-767, hsa-mir-331, hsa-mir-101-2, hsa-mir-491, hsa-mir-663b, hsa-mir-1469, hsa-mir-373, hsa-mir-135a-1, hsa-mir-16-1, hsa-mir-885, hsa-mir-941-1, hsa-mir-183, hsa-mir-497, hsa-mir-518a-2, hsa-mir-625, hsa-mir-330, hsa-mir-98,
hsa-mir-365a, hsa-mir-1181, hsa-mir-125b-2, hsa-mir-93, hsa-mir-212, hsa-mir-505, hsa-mir-9-3, hsa-mir-519c, hsa-mir-138-1, hsa-mir-938, hsa-mir-616, hsa-mir-1302-5, hsa-mir-194-1, hsa-mir-211, hsa-mir-140, hsa-mir-34b, hsa-mir-518c, hsa-mir-99b, hsa-mir-210, hsa-mir-450a-2, hsa-mir-615, hsa-mir-202, hsa-mir-873, hsa-mir-17, hsa-mir-1322,
hsa-mir-125b-1, hsa-mir-636, hsa-mir-1271, hsa-mir-3130-1, hsa-mir-589, hsa-mir-513a-2, hsa-mir-602, hsa-mir-196b, hsa-mir-1231, hsa-mir-1302-8, hsa-mir-29c, hsa-mir-552, hsa-mir-507, hsa-mir-490, hsa-mir-3130-2, hsa-mir-493, hsa-mir-374a, hsa-mir-628, hsa-mir-199a-2, hsa-mir-1273c, hsa-mir-514a-1, hsa-mir-301b, hsa-mir-658, hsa-mir-146a, hsa-mir-544a,
hsa-mir-326, hsa-mir-521-1, hsa-mir-599, hsa-mir-1249, hsa-mir-1471, hsa-mir-130a, hsa-mir-338, hsa-mir-32, hsa-mir-199b, hsa-mir-518e, hsa-mir-7-3, hsa-mir-596, hsa-mir-371a, hsa-mir-498, hsa-mir-3179-1, hsa-mir-516a-2, hsa-mir-1909, hsa-mir-205, hsa-mir-124-3, hsa-mir-455, hsa-mir-378c, hsa-mir-218-2, hsa-mir-139, hsa-mir-1290, hsa-mir-483,
hsa-mir-485, hsa-mir-520d, hsa-mir-499a, hsa-mir-378d-2, hsa-mir-141, hsa-mir-590, hsa-mir-132, hsa-mir-662, hsa-mir-1202, hsa-mir-1287, hsa-mir-376c, hsa-mir-758, hsa-mir-378g, hsa-mir-509-3, hsa-mir-145, hsa-mir-18b, hsa-mir-648, hsa-mir-520g, hsa-mir-329-1, hsa-mir-375, hsa-mir-575, hsa-mir-525, hsa-mir-765, hsa-mir-518a-1, hsa-mir-105-2,
hsa-mir-378b, hsa-mir-524, hsa-mir-329-2, hsa-mir-370, hsa-mir-550a-1, hsa-mir-3179-2, hsa-mir-23b, hsa-mir-299, hsa-mir-3151, hsa-mir-1184-1, hsa-mir-135b, hsa-mir-148b, hsa-mir-143, hsa-mir-127, hsa-mir-449b, hsa-mir-1301, hsa-mir-548d-1, hsa-mir-95, hsa-mir-224, hsa-mir-1245b, hsa-mir-23a, hsa-mir-548c, hsa-mir-567, hsa-mir-638, hsa-mir-423,
hsa-mir-499b, hsa-mir-641, hsa-mir-640, hsa-mir-154, hsa-mir-374b, hsa-mir-320d-1, hsa-mir-519b, hsa-mir-510, hsa-mir-1915, hsa-mir-513c, hsa-mir-188, hsa-mir-3179-3, hsa-mir-2355, hsa-mir-516b-1, hsa-mir-149, hsa-mir-221, hsa-mir-1-1, hsa-mir-129-2, hsa-mir-574, hsa-mir-7-1, hsa-mir-320c-1, hsa-mir-518b, hsa-mir-526b, hsa-mir-103b-1, hsa-mir-591,
hsa-mir-675, hsa-mir-92a-1, hsa-mir-922, hsa-mir-320c-2, hsa-mir-1258, hsa-mir-941-4, hsa-mir-650, hsa-mir-320e, hsa-mir-448, hsa-mir-3186, hsa-mir-337, hsa-mir-708, hsa-mir-151a, hsa-mir-3163, hsa-mir-520h, hsa-mir-320a, hsa-mir-527, hsa-mir-324, hsa-mir-195, hsa-mir-3196, hsa-mir-513b, hsa-mir-328, hsa-mir-181b-2, hsa-mir-503

microRNA set: Glomerulonephritis
